# KLHDC3

Organism: Homo sapiens
Source: miEAA, NPInter mature

microRNAs (70):
hsa-miR-548v, hsa-miR-370-3p, hsa-miR-552-3p, hsa-miR-1257, hsa-miR-616-3p, hsa-miR-29c-3p, hsa-miR-149-3p, hsa-miR-371a-3p, hsa-miR-520a-3p, hsa-miR-212-3p, hsa-miR-671-3p, hsa-miR-3180-3p, hsa-miR-4289, hsa-miR-3159, hsa-miR-34c-3p, hsa-miR-34a-3p, hsa-miR-449a, hsa-miR-182-3p, hsa-miR-761, hsa-miR-132-3p, hsa-miR-617, hsa-miR-525-3p, hsa-miR-3155a, hsa-miR-1909-3p, hsa-miR-338-3p,
hsa-miR-542-3p, hsa-miR-1197, hsa-miR-4310, hsa-miR-766-3p, hsa-miR-4286, hsa-miR-449b-3p, hsa-miR-1913, hsa-miR-1207-3p, hsa-miR-214-3p, hsa-miR-3158-3p, hsa-miR-202-3p, hsa-miR-331-3p, hsa-miR-205-3p, hsa-miR-764, hsa-miR-3190-5p, hsa-miR-4290, hsa-miR-3173-3p, hsa-miR-324-3p, hsa-miR-24-2-5p, hsa-miR-124-3p, hsa-miR-508-3p, hsa-miR-29b-2-5p, hsa-miR-3148, hsa-miR-4301, hsa-miR-93-3p,
hsa-miR-877-3p, hsa-miR-1251-5p, hsa-miR-1262, hsa-miR-498-5p, hsa-miR-3135a, hsa-miR-4257, hsa-miR-486-3p, hsa-miR-424-3p, hsa-miR-493-3p, hsa-miR-744-3p, hsa-miR-3165, hsa-miR-484, hsa-miR-29a-3p, hsa-miR-181a-2-3p, hsa-miR-296-3p, hsa-miR-1914-3p, hsa-miR-874-3p, hsa-miR-432-3p, hsa-miR-943, hsa-miR-377-3p
